box H/ACA sno(s)RNA 3'-end processing
Arabidopsis thaliana, Gene Ontology annotations

Any process involved in forming the mature 3' end of a box H/ACA RNA molecule.

Identifier: GO:0000495
Synonyms: box H/ACA RNA 3' end processing
Parent terms: is a sno(s)RNA 3'-end processing; is a box H/ACA sno(s)RNA processing
Aspect: biological process
Evidence codes: IBA biological aspect of ancestor

Genes annotated directly (1):
- NAP57 (homologue of NAP57): involved in, IBA
